# microcephaly with or without chorioretinopathy, lymphedema, or mental retardation

Organism: Caenorhabditis elegans
Source: Alliance of Genome Resources disease annotations
Evidence codes: IEA electronic annotation

A syndrome characterized by variable expression of microcephaly, ocular disorders including chorioretinopathy, congenital lymphedema of the lower limbs, and mild to moderate intellectual disability.

Associated genes (1):
- bmk-1 (Kinesin-like protein): implicated via orthology, IEA based on KIF11 (Hsa), Klp61F (Dme)

Identifier: DOID:0060349
Synonyms: CDMMR syndrome; chorioretinal dysplasia-microcephaly-mental retardation syndrome; KIF11-RELATED CONDITION; KIF11-RELATED DISORDERS; lymphedema and retinal folds with ficrocephaly and microphthalmos; lymphedema and retinal folds with microcephaly and microphthalmos
Parent terms: is a autosomal dominant disease; is a intellectual disability; is a microcephaly; is a syndrome; is a lymphedema; is a Facies; is a Retinal Dysplasia
